Organism: Homo sapiens
Source: miEAA, NPInter mature

microRNAs (6):
hsa-miR-1180-3p, hsa-miR-138-1-3p, hsa-miR-16-1-3p, hsa-miR-186-3p, hsa-miR-31-5p, hsa-miR-324-3p

microRNA set: HIST1H2BK
